allergic
Homo sapiens, Harmonizome dataset GeneRIF Biological Term Annotations

Set type: biological term
Association: gene-biological term associations from literature-supported statements describing functions of genes
Measurement: association by literature curation

Genes (327):
ACE, ACP1, ADAM33, ADAM8, ADIPOQ, ADIPOR1, ADM, AHR, ALOX15, APOA4, AQP5, ARG1, ATP2B2, B3GAT1, BCL11B, BCL2, BDKRB1, BDNF, BIRC2, C3, C3AR1, C5, C5AR1, CALCA, CARD11,
CASP8, CAV1, CCL11, CCL17, CCL18, CCL19, CCL2, CCL21, CCL22, CCL24, CCL26, CCL27, CCL5, CCR2, CCR3, CCR4, CD14, CD19, CD226, CD274, CD28, CD4, CD40, CD40LG, CD47,
CD48, CD55, CD69, CD86, CFD, CFLAR, CFTR, CHI3L1, CHIA, CHIT1, CLC, CLCA1, CLDN2, CLEC7A, CMKLR1, CRLF2, CRP, CTBP2, CTLA4, CX3CL1, CX3CR1, CXCL10, CXCL11, CXCL12, CXCL8,
CXCR3, CYBA, CYP26A1, CYP2D6, CYSLTR1, CYSLTR2, DEFB1, DEFB103B, DEFB4A, DOCK8, EDN1, EGFR, EPX, F11R, F2RL1, FADS1, FADS2, FANCC, FCAR, FCER1A, FCER1G, FCER2, FCGR1A, FCGR2A, FCGR3B,
FCN2, FLG, FN1, FOXJ1, FOXP3, FYN, GATA3, GCLC, GJB2, GPER1, GSTM1, GSTP1, GZMB, HAVCR1, HAVCR2, HDAC1, HIF1A, HLA-A, HLA-B, HLA-C, HLA-DQB1, HLA-DRB1, HLA-G, HMOX1, HP,
HRH1, HRH2, HRH4, HSD11B1, HSD11B2, HSP90B1, HSPD1, HTR1A, HTR2A, ICAM1, ICOS, IFNA1, IFNG, IFNGR1, IFNL1, IFNLR1, IGHE, IL10, IL12A, IL12B, IL12RB1, IL13, IL13RA1, IL16, IL17A,
IL17F, IL17RA, IL17RB, IL18, IL18R1, IL1R1, IL1RN, IL21R, IL22, IL23A, IL23R, IL25, IL27, IL2RA, IL3, IL31, IL31RA, IL33, IL33R, IL4, IL4R, IL5, IL6, IL7, IL7R,
IL9, IRAK4, IRF4, ITGA4, ITGAL, ITGB1, ITK, JUN, KCNA4, KCNE4, LAMA3, LAMB3, LAMC2, LCE3B, LCE3C, LEP, LEPQTL1, LGALS3, LGALS9, LILRB2, LTB4R, LTB4R2, LTC4S, MAG, MAPK1,
MAPK14, MBL2, MBP, MCAM, MIR143, MIR21, MMP7, MMP9, MRC1, MRPL4, MS4A2, MUC5AC, NAT2, NDST1, NECTIN2, NFATC1, NFKB1, NGF, NGFR, NLRP3, NOD1, NOD2, NOS1, NOS2, NOS3,
NOX1, NOX4, NPSR1, NTF3, NTF4, OCLN, OSM, P2RX7, P2RY6, PARK7, PARP14, PDCD1LG2, PDE11A, PLA2G2A, PMCH, PON1, POSTN, PRKCA, PRKCZ, PROC, PROS1, PTGDR, PTGDR2, PTGER4, RELA,
RETN, RHOA, RNASE2, RNASE3, RNF2, RORC, S100A12, S100A7, SCGB1A1, SEMA3A, SEMA4A, SERBP1, SERPINE1, SFTPA1, SFTPA2, SFTPD, SIRPA, SLAMF6, SLC26A4, SLC6A4, SLPI, SMPD1, SOCS1, SOCS3, SOCS5,
SOD1, SPHK1, SPINK5, SPP1, STAT6, TAC1, TAP1, TAP2, TBX21, TGFB1, TGFBR2, THBD, TICAM1, TIMD4, TIMP1, TLR10, TLR2, TLR3, TLR4, TLR5, TLR6, TLR7, TLR8, TLR9, TNF,
TNFRSF10A, TNFRSF10B, TNFRSF10D, TNFRSF14, TNFRSF4, TNFRSF8, TNFRSF9, TNFSF10, TNFSF13B, TNFSF4, TPH1, TPT1, TREM1, TRG, TRPV1, TSLP, TXN, UCN, VCAM1, VEGFA, VIP, VIPR1, VIPR2, VLDLR, XCL1,
ZAP70, ZFPM1
